Gene set: Mortality
Species: Homo sapiens
Database: Enrichr library PhenGenI Association 2021
Set type: genes mapped to variants associated with a trait
Resource: https://www.ncbi.nlm.nih.gov/gap/phegeni

Genes (122):
- RNA5SP321 (RNA, 5S ribosomal pseudogene 321)
- GCKR (glucokinase regulator)
- SLC39A8 (solute carrier family 39 member 8)
- RPL31P12 (ribosomal protein L31 pseudogene 12)
- HERPUD1 (homocysteine inducible ER protein with ubiquitin like domain 1)
- BTF3L4P3 (basic transcription factor 3 like 4 pseudogene 3)
- MX1 (MX dynamin like GTPase 1)
- GAS2 (growth arrest specific 2)
- TRIB1 (tribbles pseudokinase 1)
- SUMO2P5 (SUMO2 pseudogene 5)
- SUGP1 (SURP and G-patch domain containing 1)
- ADGRE5 (adhesion G protein-coupled receptor E5)
- POC5 (POC5 centriolar protein)
- RPL23AP81 (ribosomal protein L23a pseudogene 81)
- CMTM7 (CKLF like MARVEL transmembrane domain containing 7)
- BSX (brain specific homeobox)
- HRH1 (histamine receptor H1)
- RBBP6P1 (RBBP6 pseudogene 1)
- RPE65 (retinoid isomerohydrolase RPE65)
- RNU7-34P (RNA, U7 small nuclear 34 pseudogene)
- LPL (lipoprotein lipase)
- RPL3P9 (ribosomal protein L3 pseudogene 9)
- FTO (FTO alpha-ketoglutarate dependent dioxygenase)
- ITPK1 (inositol-tetrakisphosphate 1-kinase)
- HMGCR (3-hydroxy-3-methylglutaryl-CoA reductase)
- APOC1 (apolipoprotein C1)
- LPP (LIM domain containing preferred translocation partner in lipoma)
- ADGRL1 (adhesion G protein-coupled receptor L1)
- UBA52P6 (ubiquitin A-52 residue ribosomal protein fusion product 1 pseudogene 6)
- BAZ1B (bromodomain adjacent to zinc finger domain 1B)
- ADAMTS12 (ADAM metallopeptidase with thrombospondin type 1 motif 12)
- TDRD15 (tudor domain containing 15)
- ST13P12 (ST13, Hsp70 interacting protein pseudogene 12)
- CETP (cholesteryl ester transfer protein)
- KRT8P21 (keratin 8 pseudogene 21)
- CRISPLD2 (cysteine rich secretory protein LCCL domain containing 2)
- RPL34P23 (ribosomal protein L34 pseudogene 23)
- PITX2 (paired like homeodomain 2)
- GAK (cyclin G associated kinase)
- TMEM167A (transmembrane protein 167A)
- PLCG1 (phospholipase C gamma 1)
- ITGA9 (integrin subunit alpha 9)
- THEMIS3P (thymocyte selection associated family member 3, pseudogene)
- FTH1P3 (ferritin heavy chain 1 pseudogene 3)
- USP12 (ubiquitin specific peptidase 12)
- POLR1F (RNA polymerase I subunit F)
- TSLP (thymic stromal lymphopoietin)
- OTUD7A (OTU deubiquitinase 7A)
- HECTD4 (HECT domain E3 ubiquitin protein ligase 4)
- SNRPFP3 (small nuclear ribonucleoprotein polypeptide F pseudogene 3)
- TNFAIP3 (TNF alpha induced protein 3)
- SOX5 (SRY-box transcription factor 5)
- FADS1 (fatty acid desaturase 1)
- SEMA5A (semaphorin 5A)
- NFKB1 (nuclear factor kappa B subunit 1)
- ZPR1 (ZPR1 zinc finger)
- RPL7L1P4 (RPL7L1 pseudogene 4)
- RPL6P5 (ribosomal protein L6 pseudogene 5)
- BCL3 (BCL3 transcription coactivator)
- PSMC1 (proteasome 26S subunit, ATPase 1)
- VPS13A (vacuolar protein sorting 13 homolog A)
- CERT1 (ceramide transporter 1)
- MIR297 (microRNA 297)
- APOB (apolipoprotein B)
- TMPRSS2 (transmembrane serine protease 2)
- ZFHX3 (zinc finger homeobox 3)
- WDR72 (WD repeat domain 72)
- SEMA5B (semaphorin 5B)
- ZCCHC8 (zinc finger CCHC-type containing 8)
- DNAH2 (dynein axonemal heavy chain 2)
- RPL13AP24 (ribosomal protein L13a pseudogene 24)
- GDAP2 (ganglioside induced differentiation associated protein 2)
- LINC00887 (long independently transcribed non-coding RNA 887)
- CDH18 (cadherin 18)
- TEAD4 (TEA domain transcription factor 4)
- LINC02694 (long independently transcribed non-coding RNA 2694)
- GPM6A (glycoprotein M6A)
- HSPD1P15 (heat shock protein family D (Hsp60) member 1 pseudogene 15)
- LPIN3 (lipin 3)
- GLRXP2 (glutaredoxin pseudogene 2)
- GRHL1 (grainyhead like transcription factor 1)
- THAP12P7 (THAP domain containing 12 pseudogene 7)
- RPS6P20 (ribosomal protein S6 pseudogene 20)
- RPS6P21 (ribosomal protein S6 pseudogene 21)
- LINC00861 (long independently transcribed non-coding RNA 861)
- SRSF1P1 (serine and arginine rich splicing factor 1 pseudogene 1)
- SIK3 (SIK family kinase 3)
- SLC30A3 (solute carrier family 30 member 3)
- KDM1A (lysine demethylase 1A)
- AKR1B1P6 (aldo-keto reductase family 1 member B1 pseudogene 6)
- RPS18P12 (ribosomal protein S18 pseudogene 12)
- LRRIQ3 (leucine rich repeats and IQ motif containing 3)
- RPL3P12 (ribosomal protein L3 pseudogene 12)
- DMRTA1 (DMRT like family A1)
- ABCA12 (ATP binding cassette subfamily A member 12)
- LINC02817 (long independently transcribed non-coding RNA 2817)
- FERD3L (Fer3 like bHLH transcription factor)
- MGC12916 (uncharacterized protein MGC12916)
- CELSR2 (cadherin EGF LAG seven-pass G-type receptor 2)
- IFRD1 (interferon related developmental regulator 1)
- ALDH1L1 (aldehyde dehydrogenase 1 family member L1)
- OR4Q3 (olfactory receptor family 4 subfamily Q member 3)
- RPS27P22 (ribosomal protein S27 pseudogene 22)
- LIPC (lipase C, hepatic type)
- DUSP10 (dual specificity phosphatase 10)
- EEF1A1P22 (eukaryotic translation elongation factor 1 alpha 1 pseudogene 22)
- SLC25A46 (solute carrier family 25 member 46)
- GABRG1 (gamma-aminobutyric acid type A receptor subunit gamma1)
- PARVA (parvin alpha)
- NRBP1 (nuclear receptor binding protein 1)
- RNU7-2P (RNA, U7 small nuclear 2 pseudogene)
- TCF7L2 (transcription factor 7 like 2)
- ATP2B1 (ATPase plasma membrane Ca2+ transporting 1)
- RPL30P9 (ribosomal protein L30 pseudogene 9)
- LOC101928694
- RNA5SP87 (RNA, 5S ribosomal pseudogene 87)
- LINC02915 (long independently transcribed non-coding RNA 2915)
- ITGA9-AS1 (ITGA9 antisense RNA 1)
- POLK (DNA polymerase kappa)
- TPT1P13 (TPT1 pseudogene 13)
- MAML3 (mastermind like transcriptional coactivator 3)
- RPS20P32 (ribosomal protein S20 pseudogene 32)
